neuregulin binding
Danio rerio, Gene Ontology annotations

Binding to a neuregulin, a member of the EGF family of growth factors.

Identifier: GO:0038132
Parent terms: is a growth factor binding
Aspect: molecular function
Evidence codes: IBA biological aspect of ancestor

Genes annotated directly (1):
- erbb3a (erb-b2 receptor tyrosine kinase 3a): enables, IBA
